Gene list: NFIC (part 2 of 4)
Species: Homo sapiens
Database: Harmonizome dataset ENCODE Transcription Factor Targets
Description: nuclear factor I/C (CCAAT-binding transcription factor). The protein encoded by this gene belongs to the CTF/NF-I family. These are dimeric DNA-binding proteins, and function as cellular transcription factors and as replication factors for adenovirus DNA replication. Alternatively spliced transcript variants encoding different isoforms have been described for this gene. [provided by RefSeq, Oct 2011] (NCBI Entrez Gene Database, 4782)
Link: http://www.ncbi.nlm.nih.gov/gene/4782
Set type: transcription factor
Association: target gene-transcription factor associations by binding of transcription factor near transcription start site of gene
Measurement: transcription factor DNA-binding by ChIP-seq

Genes, continued:
DNAJB1, DNAJB11, DNAJB12, DNAJB14, DNAJB2, DNAJB3P, DNAJB4, DNAJB5, DNAJB6, DNAJB9, DNAJC1, DNAJC10, DNAJC11, DNAJC12, DNAJC13, DNAJC14, DNAJC15, DNAJC16, DNAJC17, DNAJC18, DNAJC19, DNAJC2, DNAJC21, DNAJC22, DNAJC24,
DNAJC25, DNAJC25-GNG10, DNAJC27, DNAJC27-AS1, DNAJC28, DNAJC3, DNAJC30, DNAJC4, DNAJC5, DNAJC5B, DNAJC7, DNAJC8, DNAJC9, DNAJC9-AS1, DNAL1, DNAL4, DNASE1, DNASE1L1, DNASE1L3, DNASE2, DNER, DNLZ, DNM1, DNM1L, DNM2,
DNM3, DNM3OS, DNMBP-AS1, DNMT1, DNMT3A, DNMT3B, DNPEP, DNPH1, DNTTIP1, DNTTIP2, DOC2A, DOC2GP, DOCK10, DOCK2, DOCK4, DOCK5, DOCK7, DOCK8, DOCK8-AS1, DOCK9, DOHH, DOK1, DOK2, DOK3, DOK7,
DOLK, DONSON, DOP1A, DORIP1, DOT1L, DPAGT1, DPCD, DPF2, DPF3, DPH1, DPH2, DPH3, DPH5, DPH6, DPH7, DPM1, DPM2, DPM3, DPP3, DPP4, DPP7, DPP8, DPP9, DPT, DPY19L1,
DPY19L2P2, DPY19L3, DPY19L4, DPY30, DPYD, DPYSL4, DQX1, DR1, DRAM1, DRAM2, DRAP1, DRAXIN, DRC10, DRC3, DRC4, DRC7, DRC8, DRC9, DRG1, DRG2, DROSHA, DSC2, DSCC1, DSCR9, DSE,
DSG2, DSN1, DSP, DST, DSTN, DSTYK, DTD1, DTD2, DTL, DTNA, DTNB, DTNBP1, DTWD1, DTWD2, DTX3L, DTX4, DTYMK, DUS1L, DUS2, DUS3L, DUS4L, DUSP1, DUSP10, DUSP11, DUSP12,
DUSP14, DUSP16, DUSP18, DUSP19, DUSP2, DUSP22, DUSP23, DUSP28, DUSP3, DUSP4, DUSP5, DUSP5P1, DUSP6, DUSP7, DUSP8, DUT, DVL1, DVL2, DVL3, DXO, DYM, DYNC1H1, DYNC1I2, DYNC1LI1, DYNC1LI2,
DYNC2H1, DYNC2LI1, DYNLL1, DYNLL2, DYNLRB1, DYNLRB2, DYNLT1, DYRK1A, DYRK1B, DYRK2, DYRK3, DZANK1, DZIP1, DZIP1L, DZIP3, E2F1, E2F2, E2F3, E2F4, E2F5, E2F6, E2F7, E2F8, E4F1, EAF1,
EAF2, EAPP, EARS2, EBAG9, EBF1, EBI3, EBNA1BP2, EBPL, ECD, ECE1, ECE2, ECH1, ECHDC1, ECHDC2, ECHS1, ECI1, ECI2, ECPAS, ECSIT, EDA2R, EDARADD, EDC3, EDC4, EDEM1, EDEM2,
EDEM3, EDF1, EDN1, EDN2, EDRF1, EEA1, EED, EEF1A1, EEF1AKMT1, EEF1AKMT2, EEF1AKMT3, EEF1B2, EEF1D, EEF1E1, EEF1E1-BLOC1S5, EEF1G, EEF2, EEF2K, EEF2KMT, EEFSEC, EEIG1, EEIG2, EEPD1, EFCAB11, EFCAB13,
EFCAB14, EFCAB6, EFCAB7, EFCC1, EFEMP2, EFHC1, EFHD1, EFHD2, EFL1, EFNA1, EFNA3, EFNA4, EFNA5, EFR3A, EFR3B, EFTUD2, EGFEM1P, EGLN1, EGLN2, EGOT, EGR1, EGR2, EGR3, EHBP1L1, EHD1,
EHD3, EHD4, EHHADH, EHMT1, EI24, EID1, EID2B, EID3, EIF1, EIF1AD, EIF1AX, EIF1B, EIF2A, EIF2AK1, EIF2AK2, EIF2AK3, EIF2AK4, EIF2B1, EIF2B2, EIF2B3, EIF2B4, EIF2B5, EIF2D, EIF2S1, EIF2S2,
EIF2S3, EIF3A, EIF3B, EIF3CL, EIF3D, EIF3E, EIF3F, EIF3G, EIF3H, EIF3I, EIF3J, EIF3K, EIF3L, EIF3M, EIF4A1, EIF4A2, EIF4A3, EIF4B, EIF4E, EIF4E2, EIF4EBP1, EIF4EBP2, EIF4EBP3, EIF4ENIF1, EIF4G1,
EIF4G2, EIF4G3, EIF4H, EIF5, EIF5A, EIF5A2, EIF5B, EIF6, ELAC1, ELAC2, ELANE, ELAPOR1, ELAVL1, ELAVL3, ELF1, ELF3, ELF4, ELF5, ELFN2, ELK3, ELK4, ELL, ELL2, ELL3, ELMO1,
ELMO2, ELMOD2, ELMOD3, ELOF1, ELOVL1, ELOVL2, ELOVL3, ELOVL5, ELOVL6, ELP1, ELP2, ELP3, ELP4, ELP5, ELP6, EMB, EMC1, EMC10, EMC2, EMC3, EMC4, EMC6, EMC7, EMC8, EMC9,
EMD, EME1, EME2, EMG1, EMID1, EMILIN1, EML2, EML3, EML4, EML6, EMP1, EMP2, EMP3, EMSY, EMX1, EMX2, ENAH, ENAM, ENC1, ENDOD1, ENDOG, ENDOV, ENKD1, ENKUR, ENO1,
ENO1-AS1, ENO2, ENO3, ENO4, ENOPH1, ENOSF1, ENOX2, ENPP1, ENPP2, ENPP3, ENSA, ENTPD2, ENTPD3-AS1, ENTPD4, ENTPD5, ENTPD6, ENTPD8, ENTR1, ENTREP3, ENY2, EOGT, EOLA1, EOLA2, EP300, EP400,
EP400P1, EPAS1, EPB41, EPB41L2, EPB41L4A, EPB41L4A-AS1, EPB41L4B, EPB41L5, EPC1, EPC2, EPCAM, EPCIP-AS1, EPDR1, EPG5, EPHA2, EPHA4, EPHA5, EPHB2, EPHB3, EPHB4, EPHB6, EPHX1, EPHX2, EPM2A, EPM2AIP1,
EPN1, EPN3, EPO, EPOP, EPOR, EPPK1, EPRS1, EPS15, EPS15L1, EPS8, EPS8L1, EPS8L2, EPS8L3, EPSTI1, ERAL1, ERAP1, ERAP2, ERBB2, ERBB3, ERBIN, ERC1, ERCC1, ERCC2, ERCC3, ERCC4,
ERCC5, ERCC6, ERCC6L2, ERCC6L2-AS1, ERCC8, ERF, ERG28, ERGIC1, ERGIC2, ERGIC3, ERH, ERI1, ERI2, ERICH6, ERLEC1, ERLIN1, ERLIN2, ERLN, ERMAP, ERMARD, ERMP1, ERN1, ERO1A, ERO1B, ERP29,
ERP44, ERRFI1, ERV3-1, ESAM, ESCO1, ESCO2, ESD, ESF1, ESPL1, ESPN, ESR1, ESR2, ESRP1, ESRP2, ESRRA, ESS2, ESYT1, ESYT2, ESYT3, ETAA1, ETF1, ETFA, ETFB, ETFDH, ETFRF1,
ETHE1, ETNK1, ETNPPL, ETS2, ETV2, ETV3, ETV4, ETV5, ETV6, ETV7, EVA1A, EVA1B, EVA1C, EVC, EVI2A, EVI2B, EVI5L, EVL, EVPL, EWSAT1, EWSR1, EXD1, EXD2, EXD3, EXO1,
EXO5, EXOC1, EXOC2, EXOC3, EXOC3-AS1, EXOC3L1, EXOC3L4, EXOC4, EXOC5, EXOC6B, EXOC7, EXOC8, EXOG, EXOSC1, EXOSC10, EXOSC3, EXOSC4, EXOSC5, EXOSC6, EXOSC7, EXOSC8, EXOSC9, EXPH5, EXT1, EXTL2,
EYA3, EYA4, EZH1, EZH2, EZR, F10, F11, F11R, F13B, F2, F2R, F2RL1, F2RL3, F5, F7, F8A3, FA2H, FAAH, FAAP100, FAAP20, FAAP24, FABP1, FABP3, FABP5P3, FADD,
FADS1, FADS2, FAF1, FAF2, FAH, FAHD1, FAHD2A, FAHD2B, FAIM, FAM107A, FAM110A, FAM110C, FAM111A, FAM111B, FAM114A1, FAM114A2, FAM117A, FAM117B, FAM120A, FAM120AOS, FAM120B, FAM131A, FAM131C, FAM133B, FAM135A,
FAM13A, FAM13B, FAM149B1, FAM151A, FAM151B, FAM156A, FAM161A, FAM161B, FAM162A, FAM167A, FAM167B, FAM168A, FAM168B, FAM169A, FAM171A2, FAM171B, FAM174A, FAM174C, FAM177A1, FAM184A, FAM185A, FAM186A, FAM193B, FAM201A, FAM204A,
FAM20A, FAM20B, FAM20C, FAM216A, FAM218A, FAM219A, FAM219B, FAM220A, FAM221A, FAM222A, FAM222B, FAM225A, FAM225B, FAM227B, FAM229B, FAM234A, FAM234B, FAM241A, FAM27C, FAM32A, FAM3C, FAM43A, FAM43B, FAM47E, FAM47E-STBD1,
FAM50B, FAM53A, FAM53B, FAM53C, FAM76B, FAM78B, FAM81A, FAM86DP, FAM8A1, FAM90A1, FAM91A1, FAN1, FANCA, FANCC, FANCD2, FANCE, FANCF, FANCG, FANCI, FANCL, FANCM, FANK1, FAP, FAR1, FARP1,
FARP2, FARS2, FARSA, FARSB, FAS, FAS-AS1, FASN, FASTK, FASTKD1, FASTKD2, FASTKD3, FASTKD5, FAT1, FAT2, FAT4, FAU, FBF1, FBH1, FBL, FBLN1, FBLN5, FBLN7, FBN1, FBN2, FBN3,
FBXL12, FBXL13, FBXL14, FBXL15, FBXL16, FBXL17, FBXL18, FBXL19, FBXL19-AS1, FBXL20, FBXL22, FBXL3, FBXL4, FBXL5, FBXL6, FBXL7, FBXL8, FBXL9P, FBXO10, FBXO11, FBXO15, FBXO16, FBXO17, FBXO22, FBXO24,
FBXO27, FBXO28, FBXO30, FBXO31, FBXO33, FBXO34, FBXO36, FBXO38, FBXO4, FBXO42, FBXO43, FBXO45, FBXO46, FBXO48, FBXO5, FBXO6, FBXO7, FBXO8, FBXO9, FBXW11, FBXW2, FBXW4, FBXW4P1, FBXW5, FBXW7,
FBXW8, FBXW9, FCAMR, FCER2, FCF1, FCGR2A, FCGR2B, FCGR2C, FCGRT, FCHO2, FCHSD2, FCMR, FCRL2, FCRL4, FCRL5, FCRLA, FCRLB, FCSK, FDFT1, FDPS, FDX1, FDX2, FDXACB1, FDXR, FEM1A,
FEM1B, FEM1C, FEN1, FER, FER1L4, FER1L6-AS1, FERMT1, FERMT2, FERMT3, FERRY3, FES, FEZ2, FFAR1, FFAR2, FFAR4, FGA, FGD2, FGD6, FGF1, FGF11, FGF17, FGF18, FGF19, FGF2, FGF7P3,
FGF7P6, FGF8, FGF9, FGFBP1, FGFBP3, FGFR1, FGFR1OP2, FGFR2, FGFR4, FGFRL1, FGG, FGGY, FGL1, FGR, FH, FHAD1, FHIP1A, FHIP1B, FHIP2A, FHIT, FHOD1, FIBP, FICD, FIG4, FIGN,
FIGNL1, FILIP1, FIP1L1, FIRRM, FIS1, FITM1, FITM2, FIZ1, FJX1, FKBP10, FKBP14, FKBP15, FKBP1A, FKBP1A-SDCBP2, FKBP1B, FKBP2, FKBP3, FKBP4, FKBP5, FKBP7, FKBP8, FKBP9, FKBPL, FKSG29, FKTN,
FLACC1, FLAD1, FLCN, FLI1, FLII, FLJ13224, FLJ21408, FLJ22184, FLJ25758, FLJ30679, FLJ33534, FLJ36777, FLJ37035, FLJ37201, FLJ40194, FLJ42351, FLJ42627, FLJ44511, FLJ45079, FLNB, FLNC, FLOT2, FLT3LG, FLVCR1, FLVCR1-DT,
FLVCR2, FLYWCH1, FLYWCH2, FMC1, FMN1, FMN2, FMNL2, FMNL3, FMO4, FMO5, FMR1, FMR1-AS1, FN1, FN3K, FN3KRP, FNBP1, FNBP1L, FNBP4, FNDC11, FNDC3A, FNDC3B, FNDC4, FNDC5, FNDC8, FNIP1,
FNIP2, FNTA, FNTB, FOCAD, FOLH1, FOS, FOSB, FOSL1, FOSL2, FOXA1, FOXA2, FOXA3, FOXD1, FOXD2, FOXH1, FOXJ3, FOXK1, FOXK2, FOXM1, FOXN2, FOXO1, FOXO3, FOXP1, FOXP2, FOXP4,
FOXQ1, FOXRED1, FOXRED2, FPGS, FPGT, FPGT-TNNI3K, FRA10AC1, FRAS1, FRAT1, FRAT2, FREM3, FRG1, FRG1BP, FRK, FRMD3, FRMD5, FRMD6-AS1, FRMD8, FRRS1, FRS2, FRS3, FRYL, FRZB, FSAF1, FSCN1,
FSCN2, FSD1, FSD1L, FSD2, FSIP1, FST, FSTL3, FTCD, FTCDNL1, FTH1, FTL, FTO, FTSJ1, FTSJ3, FUBP1, FUBP3, FUCA1, FUCA2, FUNDC2, FUOM, FURIN, FUS, FUT2BP, FUT3, FUT4,
FUT5, FUT6, FUT8, FUZ, FXN, FXR1, FXR2, FXYD1, FXYD2, FXYD5, FXYD7, FYB2, FYCO1, FYTTD1, FZD1, FZD2, FZD4, FZD5, FZD6, FZD7, FZD8, FZD9, FZR1, G0S2, G2E3,
G3BP1, G3BP2, G6PC1, G6PC3, G6PD, GAA, GAB1, GAB2, GABARAP, GABARAPL1, GABARAPL2, GABBR2, GABPA, GABPB1, GABPB1-IT1, GABPB2, GABRE, GABRP, GABRQ, GADD45A, GADD45B, GADD45G, GADD45GIP1, GAK, GAL3ST1,
GAL3ST2, GAL3ST3, GALC, GALE, GALK1, GALK2, GALM, GALNS, GALNT10, GALNT12, GALNT16, GALNT2, GALNT3, GALNT4, GALNT5, GALNT6, GALNT7, GALR2, GALT, GAMT, GAN, GANAB, GANC, GAPDH, GAPVD1,
GAR1, GARIN2, GARIN3, GARIN5A, GARRE1, GARS1, GART, GAS2, GAS2L1, GAS2L3, GAS5, GASK1A, GASK1B, GATA3, GATA4, GATAD1, GATAD2A, GATAD2B, GATB, GATC, GATD1, GATD3, GBA1, GBA1LP, GBA2,
GBE1, GBF1, GBP3, GBP4, GBP5, GBP6, GCA, GCAT, GCC1, GCC2, GCDH, GCFC2, GCH1, GCHFR, GCKR, GCLC, GCLM, GCN1, GCNT1, GCNT2, GCOM1, GCSAM, GCSH, GDAP1, GDE1,
GDF15, GDF7, GDF9, GDI2, GDPD1, GDPD3, GDPD4, GDPD5, GDPGP1, GEM, GEMIN2, GEMIN4, GEMIN5, GEMIN6, GEMIN7, GEMIN8, GEMIN8P4, GEN1, GET3, GET4, GFAP, GFER, GFI1, GFM1, GFM2,
GFOD1, GFOD2, GFPT1, GFPT2, GFRA3, GGA1, GGA2, GGA3, GGACT, GGCT, GGCX, GGH, GGNBP2, GGPS1, GGT1, GGT6, GGTA1P, GHDC, GHITM, GHRHR, GHRL, GHRLOS, GID4, GID8, GIGYF2,
GIMAP2, GIMAP6, GIMAP8, GIN1, GINM1, GINS1, GINS2, GINS3, GINS4, GIP, GIPC1, GIPC2, GIPR, GIT2, GJA1, GJB3, GJC2, GJD3, GK, GK5, GLA, GLB1, GLB1L, GLB1L3, GLCCI1,
GLDC, GLE1, GLG1, GLI1, GLI4, GLIPR1, GLIPR1L1, GLIPR1L2, GLIS1, GLIS3, GLIS3-AS1, GLMN, GLMP, GLO1, GLOD4, GLRA4, GLRB, GLRX, GLRX2, GLRX3, GLRX5, GLS, GLT8D1, GLT8D2, GLTPD2,
GLUD1, GLUL, GLYATL1, GLYCTK, GLYR1, GMCL1, GMDS, GMEB1, GMEB2, GMFB, GMFG, GMIP, GMNN, GMPPA, GMPPB, GMPR, GMPR2, GMPS, GNA12, GNA13, GNAI1, GNAI2, GNAI3, GNAL, GNB1,
GNB1L, GNB2, GNG10, GNG11, GNG12, GNG2, GNG3, GNG4, GNG5, GNG7, GNGT2, GNL3, GNMT, GNPAT, GNPDA1, GNPDA2, GNPNAT1, GNPTAB, GNPTG, GNRH2, GNRHR2, GNS, GOLGA1, GOLGA2, GOLGA3,
GOLGA4, GOLGA5, GOLGA7, GOLGB1, GOLIM4, GOLM2, GOLPH3, GOLPH3L, GOLT1A, GOLT1B, GON4L, GON7, GOPC, GORAB, GORASP1, GORASP2, GOSR1, GOSR2, GOT1, GOT2, GP1BA, GP2, GPA33, GPAA1, GPALPP1,
GPAM, GPAT3, GPATCH1, GPATCH11, GPATCH2, GPATCH2L, GPATCH3, GPATCH4, GPATCH8, GPBP1, GPBP1L1, GPC1, GPC3, GPC4, GPC6, GPCPD1, GPD1L, GPD2, GPER1, GPHN, GPHRA, GPI, GPKOW, GPM6A, GPM6B,
GPN1, GPN2, GPN3, GPR107, GPR108, GPR119, GPR132, GPR137, GPR137C, GPR148, GPR15, GPR150, GPR152, GPR155, GPR157, GPR15LG, GPR171, GPR176, GPR18, GPR180, GPR183, GPR19, GPR20, GPR3, GPR35,
GPR37L1, GPR39, GPR45, GPR55, GPR62, GPR65, GPR78, GPR82, GPR84, GPR88, GPRASP3, GPRC5A, GPRC5B, GPRC5C, GPS1, GPS2, GPSM1, GPSM2, GPT, GPT2, GPX1, GPX2, GPX3, GPX4, GPX7,
GRAMD1A, GRAMD1C, GRAMD2A, GRAMD2B, GRAP, GRAP2, GRAPL, GRB14, GRB2, GRB7, GREB1, GREP1, GRHL1, GRHL2, GRHPR, GRIN3B, GRINA, GRIPAP1, GRK2, GRK3, GRK4, GRK5, GRK6, GRN, GRPEL1,
GRPEL2, GRSF1, GRWD1, GRXCR2, GSAP, GSDMC, GSDMD, GSDME, GSE1, GSK3A, GSK3B, GSN, GSPT1, GSPT2, GSR, GSS, GSTA2, GSTA4, GSTA7P, GSTCD, GSTK1, GSTM2, GSTM4, GSTO1, GSTO2,
GSTT1, GSTZ1, GSX2, GTF2A1, GTF2A2, GTF2B, GTF2E1, GTF2E2, GTF2F1, GTF2F2, GTF2H1, GTF2H2, GTF2H2B, GTF2H2C, GTF2H2C_2, GTF2H3, GTF2H5, GTF2I, GTF2IRD1, GTF2IRD2, GTF2IRD2B, GTF3A, GTF3C1, GTF3C2, GTF3C3,
GTF3C4, GTF3C5, GTF3C6, GTPBP1, GTPBP10, GTPBP2, GTPBP3, GTPBP4, GTPBP8, GTSE1, GTSE1-DT, GUCA1B, GUCA2A, GUCD1, GUCY1A2, GUF1, GUK1, GULP1, GUSB, GUSBP1, GUSBP11, GUSBP15, GUSBP2, GUSBP3, GUSBP4,
GUSBP5, GXYLT1, GYG1, GYG2, GYPC, GYS1, H1-0, H1-10, H1-10-AS1, H1-2, H1-3, H1-4, H1-5, H1-9P, H19, H2AB1, H2AB3, H2AC11, H2AC12, H2AC13, H2AC14, H2AC15, H2AC16, H2AC17, H2AC18,
H2AC19, H2AC20, H2AC21, H2AC25, H2AC4, H2AC6, H2AC7, H2AC8, H2AJ, H2AX, H2AZ1, H2AZ2, H2BC10, H2BC11, H2BC12, H2BC13, H2BC14, H2BC15, H2BC17, H2BC18, H2BC20P, H2BC21, H2BC26, H2BC3, H2BC4,
H2BC5, H2BC6, H2BC7, H2BC8, H2BC9, H2BP1, H3-3A, H3-3B, H3C1, H3C10, H3C11, H3C12, H3C13, H3C14, H3C15, H3C2, H3C3, H3C4, H3C6, H3C7, H3C8, H3P6, H4C1, H4C11, H4C12,
H4C13, H4C14, H4C15, H4C16, H4C2, H4C3, H4C4, H4C5, H4C6, H4C8, H4C9, H6PD, HAAO, HACD1, HACD2, HACD3, HACD4, HACE1, HACL1, HACL2, HADH, HADHA, HADHB, HAGH, HAGHL,
HAL, HAMP, HAND2, HAND2-AS1, HAPSTR1, HAR1A, HAR1B, HARBI1, HARS1, HARS2, HAS2, HASPIN, HAT1, HAUS1, HAUS2, HAUS4, HAUS5, HAUS6, HAUS8, HAVCR1, HAVCR2, HAX1, HBA2, HBEGF, HBP1,
HBQ1, HBS1L, HCAR3, HCFC1, HCFC1R1, HCFC2, HCG11, HCG18, HCG25, HCLS1, HCN2, HCN3, HCRT, HCST, HDAC1, HDAC11, HDAC2, HDAC3, HDAC4, HDAC5, HDAC6, HDAC7, HDAC8, HDDC2, HDDC3,
HDGF, HDGFL2, HDGFL3, HDHD2, HDHD3, HDIP1, HDLBP, HEATR1, HEATR3, HEATR5A, HEATR5B, HEATR6, HEBP2, HECA, HECTD1, HECTD2, HECTD3, HECTD4, HEG1, HELB, HELLS, HELQ, HELZ, HELZ2, HEMK1,
HEMK2, HENMT1, HEPACAM, HEPH, HERC1, HERC4, HERC5, HERC6, HERPUD1, HERPUD2, HES1, HES2, HES3, HES4, HES5, HES6, HES7, HEXA, HEXA-AS1, HEXD, HEXIM1, HEXIM2, HEY1, HEY2, HFE,
HGD, HGFAC, HGS, HGSNAT, HHAT, HHEX, HIBADH, HIBCH, HIC1, HID1, HIF1A, HIF1A-AS2, HIF1AN, HIF3A, HIGD1A, HIGD2A, HIGD2B, HIKESHI, HILPDA, HINFP, HINT1, HINT2, HINT3, HIP1, HIP1R,
HIPK1, HIPK2, HIPK3, HIRA, HIRIP3, HIVEP1, HIVEP2, HJURP, HK2, HLA-DQA1, HLA-DRB5, HLA-E, HLA-H, HLA-L, HLCS, HLF, HLTF, HLX, HM13, HMBOX1, HMBS, HMCES, HMG20A, HMGA1, HMGA2,
HMGB1, HMGB2, HMGCL, HMGCR, HMGCS1, HMGCS2, HMGN2, HMGN3, HMGN4, HMGN5, HMGXB3, HMGXB4, HMHB1, HMMR, HMOX1, HMOX2, HMSD, HMX3, HNF1A, HNF1B, HNF4A, HNMT, HNRNPA0, HNRNPA1, HNRNPA1L2,
HNRNPA1P10, HNRNPA2B1, HNRNPA3, HNRNPAB, HNRNPC, HNRNPD, HNRNPDL, HNRNPF, HNRNPH1, HNRNPH2, HNRNPH3, HNRNPK, HNRNPL, HNRNPLL, HNRNPM, HNRNPR, HNRNPU, HNRNPUL1, HNRNPUL2, HNRNPUL2-BSCL2, HOGA1, HOMER1, HOMER2, HOMEZ, HOOK1,
HOOK2, HOOK3, HOPX, HORMAD2, HOTAIRM1, HOXA1, HOXA4, HOXA5, HOXA6, HOXA7, HOXB2, HOXB3, HOXB4, HOXB5, HOXB6, HOXB7, HOXC4, HOXC5, HOXC6, HOXD1, HOXD11, HOXD13, HOXD8, HP, HP1BP3,
HPCAL1, HPD, HPDL, HPF1, HPN, HPR, HPS1, HPS3, HPS4, HPS5, HPS6, HPSE, HPSE2, HPX, HR, HRAS, HRCT1, HRH1, HRH3, HROB, HS1BP3, HS2ST1, HS3ST3B1, HS6ST1, HS6ST3,
HSBP1, HSBP1L1, HSCB, HSD11B1L, HSD11B2, HSD17B11, HSD17B12, HSD17B14, HSD17B2, HSD17B4, HSD17B7, HSD17B7P2, HSD3B7, HSDL1, HSDL2, HSF1, HSF2, HSF2BP, HSF4, HSH2D, HSP90AA1, HSP90AB1, HSP90B1, HSPA12A, HSPA13,
HSPA14, HSPA1L, HSPA2, HSPA4, HSPA4L, HSPA5, HSPA6, HSPA8, HSPA9, HSPB1, HSPB2, HSPB2-C11orf52, HSPB6, HSPB9, HSPBAP1, HSPBP1, HSPD1, HSPE1, HSPE1-MOB4, HSPH1, HTATSF1, HTR1D, HTR2B, HTR3A, HTR5A,
HTRA1, HTRA2, HTT, HTT-AS, HUS1, HUWE1, HVCN1, HYAL2, HYAL3, HYCC1, HYCC2, HYI, HYOU1, HYPK, IAH1, IARS1, IARS2, IBA57, IBTK, ICA1L, ICAM1, ICAM2, ICAM3, ICAM4, ICE1,
ICE2, ICMT, ICOSLG, ID1, ID2, ID3, ID4, IDE, IDH1, IDH3A, IDH3B, IDI1, IDNK, IDS, IDUA, IER2, IER3, IER3IP1, IER5, IER5L, IFFO1, IFI16, IFI27, IFI27L1, IFI30,
IFI44, IFI44L, IFI6, IFIH1, IFIT1, IFIT2, IFIT3, IFIT5, IFITM1, IFITM2, IFITM3, IFNAR1, IFNAR2, IFNGR1, IFNGR2, IFRD1, IFRD2, IFT122, IFT140, IFT172, IFT20, IFT22, IFT27, IFT38, IFT46,
IFT52, IFT74, IFT80, IFT81, IFT88, IFTAP, IGBP1, IGDCC3, IGDCC4, IGF1, IGF2-AS, IGF2BP1, IGF2BP2, IGF2BP3, IGF2R, IGFBP1, IGFBP3, IGFBP4, IGFBP5, IGFBP6, IGFL4, IGFLR1, IGFN1, IGHMBP2, IGSF1,
IGSF23, IGSF8, IGSF9, IHH, IK, IKBIP, IKBKB, IKBKE, IKBKG, IKZF1, IKZF2, IKZF3, IKZF5, IL10, IL10RA, IL10RB, IL11RA, IL12A, IL12RB1, IL13, IL13RA1, IL15, IL17A, IL17D, IL17F,
IL17RB, IL17RC, IL17RE, IL18BP, IL18RAP, IL1R2, IL1RAP, IL1RN, IL20RA, IL21R, IL22RA2, IL23A, IL23R, IL27, IL27RA, IL2RA, IL2RB, IL2RG, IL32, IL33, IL34, IL3RA, IL4, IL40, IL4I1,
IL4R, IL5RA, IL6, IL6R, IL6ST, IL7, IL7R, ILDR1, ILF2, ILF3, ILK, ILKAP, ILRUN, IMMP1L, IMMP2L, IMMT, IMP3, IMP4, IMPA1, IMPA2, IMPACT, IMPDH1, IMPDH2, INA, INAFM1,
INAVA, INCA1, INCENP, INF2, ING1, ING2, ING3, ING4, ING5, INHA, INHBA, INHBE, INIP, INKA1, INKA2, INO80, INO80B, INO80B-WBP1, INO80C, INO80D, INO80E, INPP1, INPP4A, INPP5A, INPP5B,
INPP5D, INPP5E, INPP5F, INPP5J, INPP5K, INPPL1, INSIG1, INSIG2, INSM1, INSM2, INSR, INTS1, INTS10, INTS12, INTS13, INTS15, INTS2, INTS3, INTS4, INTS5, INTS6, INTS6L, INTS7, INTS8, INTS9,
INTU, INVS, IP6K1, IP6K2, IPCEF1, IPMK, IPO11, IPO13, IPO4, IPO7, IPO8, IPO9, IPPK, IQCB1, IQCC, IQCE, IQCH, IQCK, IQCN, IQGAP1, IQGAP2, IQGAP3, IQSEC1, IRAG1-AS1, IRAG2,
IRAK1BP1, IRAK2, IRAK4, IREB2, IRF1, IRF2, IRF2BP1, IRF2BP2, IRF2BPL, IRF3, IRF4, IRF5, IRF7, IRF8, IRF9, IRGQ, IRX3, IRX5, ISCA1, ISCA2, ISCU, ISG15, ISG20, ISG20L2, ISL1,
ISL2, ISM1, ISOC1, ISOC2, IST1, ISX, ISY1, ISY1-RAB43, ISYNA1, ITCH, ITFG1, ITFG2, ITGA1, ITGA11, ITGA2, ITGA3, ITGA4, ITGA5, ITGA6, ITGA7, ITGAE, ITGAL, ITGAV, ITGAX, ITGB1,
ITGB1BP1, ITGB2, ITGB3, ITGB3BP, ITGB4, ITGB5, ITGB7, ITGB8, ITIH1, ITIH2, ITIH3, ITIH4, ITM2A, ITM2B, ITM2C, ITPA, ITPK1, ITPK1-AS1, ITPKA, ITPKB, ITPKC, ITPR1, ITPR2, ITPR3, ITPRID2,
ITPRIPL1, ITPRIPL2, ITSN1, ITSN2, IVD, IVL, IVNS1ABP, IWS1, IZUMO1, IZUMO4, JADE1, JADE2, JAG1, JAG2, JAGN1, JAK1, JAK2, JAK3, JAKMIP1, JAM2, JAML, JARID2, JAZF1-AS1, JCHAIN, JDP2,
JKAMP, JMJD1C, JMJD4, JMJD6, JMJD7, JMJD7-PLA2G4B, JMJD8, JMY, JOSD1, JOSD2, JPH4, JPT1, JPT2, JPX, JRK, JRKL, JSRP1, JTB, JUN, JUNB, JUND, JUP, KAAG1, KANK1, KANK2,
KANSL1L, KANSL2, KANSL3, KARS1, KAT2A, KAT2B, KAT5, KAT6A, KAT6B, KAT7, KAT8, KATNA1, KATNAL1, KATNB1, KATNIP, KAZALD1, KAZN, KBTBD2, KBTBD3, KBTBD4, KBTBD6, KBTBD7, KBTBD8, KCMF1, KCNA2,
KCNA6, KCNAB2, KCNB1, KCNC1, KCNC3, KCNC4, KCND2, KCNE1, KCNE3, KCNF1, KCNG3, KCNH3, KCNIP4, KCNJ10, KCNJ15, KCNJ3, KCNJ4, KCNJ5, KCNJ5-AS1, KCNK1, KCNK13, KCNK15, KCNK2, KCNK5, KCNK7,
KCNK9, KCNMB2, KCNN1, KCNN4, KCNQ1, KCNQ1OT1, KCNQ5, KCNS3, KCTD10, KCTD11, KCTD13, KCTD16, KCTD18, KCTD19, KCTD2, KCTD20, KCTD21, KCTD3, KCTD5, KCTD6, KCTD7, KCTD8, KCTD9, KDELR1, KDELR2,
KDELR3, KDF1, KDM1A, KDM1B, KDM2A, KDM2B, KDM3A, KDM3B, KDM4A, KDM4B, KDM4C, KDM4D, KDM5A, KDM5C, KDM5D, KDM6A, KDM6B, KDM7A, KDM8, KDR, KDSR, KEAP1, KGD4, KHDC1, KHDC4,
KHDRBS1, KHDRBS2, KHDRBS3, KHK, KHNYN, KHSRP, KIAA0040, KIAA0232, KIAA0319L, KIAA0513, KIAA0586, KIAA0753, KIAA0825, KIAA0930, KIAA1143, KIAA1191, KIAA1328, KIAA1586, KIAA1958, KIAA2013, KICS2, KIDINS220, KIF11, KIF12, KIF13A,
KIF14, KIF15, KIF16B, KIF18A, KIF18B, KIF1B, KIF1C, KIF20A, KIF20B, KIF21A, KIF21B, KIF22, KIF23, KIF24, KIF26B, KIF27, KIF2A, KIF2C, KIF3B, KIF5B, KIF6, KIF9, KIFAP3, KIFBP, KIFC2,
KIFC3, KIN, KISS1R, KITLG, KIZ, KL, KLB, KLC1, KLC2, KLC4, KLF10, KLF11, KLF12, KLF13, KLF15, KLF16, KLF2, KLF3, KLF5, KLF6, KLF7, KLF9, KLHDC10, KLHDC2, KLHDC3,
KLHDC4, KLHDC7A, KLHDC8A, KLHDC8B, KLHDC9, KLHL10, KLHL11, KLHL12, KLHL15, KLHL17, KLHL18, KLHL20, KLHL21, KLHL22, KLHL23, KLHL24, KLHL25, KLHL26, KLHL27, KLHL28, KLHL29, KLHL3, KLHL32, KLHL33, KLHL36,
KLHL42, KLHL5, KLHL6, KLHL7, KLHL8, KLHL9, KLKB1, KLKP1, KLLN, KLRD1, KLRF1, KMO, KMT2A, KMT2C, KMT2D, KMT2E, KMT5A, KMT5B, KMT5C, KNDC1, KNG1, KNL1, KNOP1, KNSTRN, KNTC1,
KPNA1, KPNA2, KPNA3, KPNA4, KPNA5, KPNA6, KPNA7, KPNB1, KPTN, KRABD1, KRAS, KRCC1, KRI1, KRIT1, KRR1, KRT13, KRT15, KRT17, KRT18, KRT19, KRT23, KRT5, KRT78, KRT8, KRT80,
KRTAP10-4, KRTAP2-2, KRTAP21-3, KRTAP3-1, KRTAP4-2, KRTAP5-7, KRTCAP2, KSR1, KTI12, KTN1, KTN1-AS1, KXD1, KYAT1, KYAT3, KYNU, L1CAM, L2HGDH, L3HYPDH, L3MBTL2, LACC1, LACTB, LACTB2, LAD1, LAGE3, LAMA3,
LAMA5, LAMB1, LAMB2, LAMB3, LAMC1, LAMC2, LAMP1, LAMP3, LAMTOR1, LAMTOR2, LAMTOR3, LAMTOR4, LAMTOR5, LANCL1, LANCL2, LAP3, LAPTM4A, LAPTM5, LARGE2, LARP1, LARP1B, LARP4, LARP6, LARP7, LARS1,
LARS2, LAS1L, LASP1, LAT2, LATS1, LATS2, LAX1, LAYN, LBH, LBR, LBX2, LCA5, LCAT, LCE3E, LCK, LCLAT1, LCMT1, LCMT2, LCN12, LCN2, LCN8, LCOR, LCORL, LCP1, LCP2,
LDAH, LDB1, LDB3, LDHA, LDHB, LDHD, LDLR, LDLRAD1, LDLRAD3, LDLRAP1, LEAP2, LEF1, LEFTY1, LEFTY2, LEKR1, LEMD2, LEMD3, LENG1, LENG8, LENG9, LEO1, LEPR, LEPROT, LETM1, LETM2,
LETMD1, LFNG, LGALS1, LGALS14, LGALS17A, LGALS2, LGALS3, LGALS3BP, LGALS8, LGALS8-AS1, LGALSL, LGI2, LGI4, LGMN, LGR4, LGR5, LHFPL1, LHFPL2, LHPP, LHX2, LHX3, LHX4, LIAS, LIAT1, LIG1,
LIG3, LIG4, LILRB1, LILRB4, LIMA1, LIMCH1, LIMD1, LIMD2, LIME1, LIMK2, LIMS1, LIMS3, LIMS4, LIN28B, LIN37, LIN52, LIN54, LIN7A, LIN7B, LIN7C, LIN9, LINC00028, LINC00111, LINC00112, LINC00113,
LINC00114, LINC00115, LINC00161, LINC00184, LINC00189, LINC00200, LINC00222, LINC00235, LINC00239, LINC00240, LINC00242, LINC00261, LINC00265, LINC00273, LINC00309, LINC00313, LINC00319, LINC00324, LINC00336, LINC00339, LINC00426, LINC00460, LINC00467, LINC00471, LINC00472,
LINC00474, LINC00475, LINC00479, LINC00482, LINC00486, LINC00494, LINC00511, LINC00515, LINC00525, LINC00526, LINC00574, LINC00612, LINC00652, LINC00852, LINC00862, LINC01011, LINC01465, LINC01547, LINC01549, LINC01553, LINC01559, LINC01600, LINC01621, LINC01816, LINC01963,
LINC02167, LINC02210, LINC02389, LINC02693, LINC02694, LINC02817, LINC02870, LINC02875, LINC02897, LINC02902, LINC02908, LINC02909, LINC02913, LINC02915, LINC03033, LINC03040, LINC03042, LINGO1, LINGO3, LINS1, LIPA, LIPH, LIPN, LIPT1, LIPT2,
LITAF, LIX1L, LKAAEAR1, LLGL1, LLGL2, LLPH, LMAN1, LMAN2, LMAN2L, LMBR1, LMBRD1, LMBRD2, LMCD1, LMF2, LMLN, LMNA, LMNB1, LMNB2, LMNTD2, LMO2, LMO4, LMO7, LMTK1, LMTK2, LMX1B,
LNP1, LNPEP, LNPK, LNX1, LNX2, LOC100126784, LOC100128076, LOC100128164, LOC100128361, LOC100128398, LOC100128531, LOC100128573, LOC100128682, LOC100129046, LOC100129055, LOC100129083, LOC100129361, LOC100129518, LOC100129917, LOC100130093, LOC100130417, LOC100130451, LOC100130691, LOC100130950, LOC100130987,
LOC100130992, LOC100131289, LOC100131347, LOC100131496, LOC100131564, LOC100131655, LOC100131691, LOC100132111, LOC100132146, LOC100132215, LOC100132352, LOC100132356, LOC100132891, LOC100133091, LOC100133315, LOC100134368, LOC100134868, LOC100190940, LOC100268168, LOC100270746, LOC100270804, LOC100272217, LOC100286922, LOC100287010, LOC100287015
